Organism: Homo sapiens
Source: Human Protein Atlas

Genes (1):
- EXO1 (exonuclease 1)

Gene class: Excision nuclease
